# increased igg2b level

Organism: Mus musculus (genes given as human orthologs)
Source: Harmonizome dataset MPO Gene-Phenotype Associations
Set type: phenotype
Association: gene-phenotype associations from phenotyping studies of knockout mice
Measurement: association by various assays depending on phenotype

greater than normal immunoglobulin class G2b level (Mammalian Phenotype Ontology, MP_0008501)

Genes (36):
ASH1L, B3GNT5, BTLA, CABIN1, CD79A, CH25H, CLK1, CYLD, DLK1, FAS, FASLG, FCGR2B, GAPT, IGHG1, IL13, IL13RA2, IL2, IL2RA, IL6ST, LYN, MIR150, MTA3, MYSM1, NPY1R, PDCD1,
PKN1, RGS13, SIAE, TANK, TIMD4, TNFRSF21, TNFRSF9, TNIP1, UNC93B1, ZAP70, ZC3H12A

Link: http://www.informatics.jax.org/searches/Phat.cgi?id=MP:0008501
